microRNA set: CREB1
Species: Homo sapiens
Database: miEAA, TransmiR Transcription factors precursor

microRNAs (941):
hsa-mir-4727, hsa-mir-320e, hsa-mir-9718, hsa-mir-4999, hsa-mir-4804, hsa-mir-940, hsa-mir-6504, hsa-mir-6769a, hsa-mir-4645, hsa-mir-522, hsa-mir-3935, hsa-mir-338, hsa-mir-196b, hsa-mir-12121, hsa-mir-1185-2, hsa-mir-4775, hsa-mir-5047, hsa-mir-654, hsa-mir-3164, hsa-mir-3130-2, hsa-mir-3657, hsa-mir-6786, hsa-mir-10399, hsa-mir-4479, hsa-mir-6750,
hsa-mir-6871, hsa-mir-6814, hsa-mir-7-3, hsa-mir-4482, hsa-mir-4666a, hsa-mir-8082, hsa-mir-1470, hsa-mir-6742, hsa-mir-6732, hsa-mir-6511b-1, hsa-mir-6730, hsa-mir-5699, hsa-mir-6880, hsa-mir-4676, hsa-mir-6721, hsa-mir-5682, hsa-mir-4690, hsa-mir-5698, hsa-mir-626, hsa-mir-95, hsa-mir-6753, hsa-mir-3140, hsa-mir-4677, hsa-mir-6829, hsa-mir-6862-1,
hsa-mir-4435-1, hsa-mir-6739, hsa-let-7i, hsa-mir-1469, hsa-mir-6758, hsa-mir-3165, hsa-mir-5692c-2, hsa-mir-3661, hsa-mir-181c, hsa-mir-6875, hsa-mir-3960, hsa-mir-1304, hsa-mir-6810, hsa-mir-1302-3, hsa-mir-6839, hsa-mir-4800, hsa-mir-4724, hsa-mir-628, hsa-mir-3138, hsa-mir-6735, hsa-mir-3173, hsa-mir-548ar, hsa-mir-329-1, hsa-mir-30e, hsa-mir-4458,
hsa-mir-12130, hsa-mir-6133, hsa-mir-6807, hsa-mir-4451, hsa-mir-4470, hsa-mir-5591, hsa-mir-4450, hsa-mir-20a, hsa-mir-1224, hsa-mir-1322, hsa-mir-601, hsa-mir-6861, hsa-mir-548o, hsa-mir-1227, hsa-mir-6764, hsa-mir-3912, hsa-mir-182, hsa-mir-3615, hsa-mir-6726, hsa-mir-320b-2, hsa-mir-1205, hsa-mir-1913, hsa-mir-7161, hsa-mir-5087, hsa-mir-1248,
hsa-mir-10395, hsa-mir-12135, hsa-mir-6822, hsa-mir-8055, hsa-mir-2110, hsa-mir-7976, hsa-mir-4638, hsa-mir-15a, hsa-mir-1843, hsa-mir-103a-1, hsa-mir-3675, hsa-mir-6770-3, hsa-mir-6826, hsa-mir-4750, hsa-mir-484, hsa-mir-4654, hsa-mir-3908, hsa-mir-6894, hsa-mir-4315-2, hsa-mir-1273c, hsa-mir-6782, hsa-mir-4647, hsa-mir-5706, hsa-mir-3193, hsa-mir-611,
hsa-mir-136, hsa-mir-4526, hsa-mir-6792, hsa-mir-8075, hsa-mir-378j, hsa-mir-18a, hsa-mir-4312, hsa-mir-3944, hsa-mir-5091, hsa-mir-449a, hsa-mir-941-3, hsa-mir-3189, hsa-mir-655, hsa-mir-10393, hsa-mir-6741, hsa-mir-548b, hsa-mir-32, hsa-mir-4766, hsa-mir-4671, hsa-mir-4315-1, hsa-mir-603, hsa-mir-6757, hsa-mir-4422, hsa-mir-6816, hsa-mir-6843,
hsa-mir-337, hsa-mir-4540, hsa-mir-149, hsa-mir-4743, hsa-mir-3678, hsa-mir-627, hsa-mir-4260, hsa-mir-541, hsa-mir-4799, hsa-mir-644a, hsa-mir-5094, hsa-mir-6858, hsa-mir-758, hsa-mir-486-1, hsa-mir-4489, hsa-mir-4762, hsa-mir-409, hsa-mir-4285, hsa-mir-7107, hsa-mir-619, hsa-mir-499a, hsa-mir-5684, hsa-mir-449b, hsa-mir-219a-1, hsa-mir-4729,
hsa-mir-16-2, hsa-mir-1285-1, hsa-mir-3684, hsa-mir-4437, hsa-mir-3654, hsa-mir-5587, hsa-mir-9-2, hsa-mir-579, hsa-mir-7856, hsa-mir-6774, hsa-mir-33b, hsa-mir-345, hsa-mir-616, hsa-mir-1229, hsa-mir-941-4, hsa-mir-1183, hsa-mir-5704, hsa-mir-487a, hsa-mir-329-2, hsa-mir-632, hsa-mir-6879, hsa-mir-6883, hsa-mir-548k, hsa-mir-6874, hsa-mir-1206,
hsa-mir-3166, hsa-mir-5010, hsa-mir-6868, hsa-mir-7703, hsa-mir-29c, hsa-mir-3651, hsa-mir-8071-1, hsa-mir-4688, hsa-mir-3655, hsa-mir-186, hsa-mir-6778, hsa-mir-4256, hsa-mir-3198-2, hsa-mir-3160-1, hsa-mir-1178, hsa-mir-548u, hsa-let-7d, hsa-mir-4723, hsa-mir-6827, hsa-mir-3680-2, hsa-mir-6529, hsa-mir-4736, hsa-mir-6895, hsa-let-7f-2, hsa-mir-6077,
hsa-mir-4308, hsa-mir-12136, hsa-mir-101-1, hsa-let-7a-1, hsa-mir-4520-1, hsa-mir-2355, hsa-mir-4642, hsa-mir-4657, hsa-mir-4659a, hsa-mir-6799, hsa-mir-8071-2, hsa-mir-6819, hsa-mir-16-1, hsa-mir-544a, hsa-mir-6749, hsa-mir-578, hsa-mir-548h-3, hsa-mir-4453, hsa-mir-3180-2, hsa-mir-1278, hsa-mir-4297, hsa-mir-4477b, hsa-mir-361, hsa-mir-326, hsa-mir-3671,
hsa-mir-6821, hsa-mir-4756, hsa-mir-379, hsa-mir-6840, hsa-mir-1197, hsa-mir-6812, hsa-mir-6808, hsa-mir-5003, hsa-mir-3622a, hsa-mir-7110, hsa-mir-629, hsa-mir-6836, hsa-mir-5582, hsa-mir-6862-2, hsa-mir-124-3, hsa-mir-3121, hsa-mir-1257, hsa-mir-609, hsa-mir-889, hsa-mir-212, hsa-mir-3662, hsa-mir-106b, hsa-mir-423, hsa-mir-7847, hsa-mir-25,
hsa-mir-2681, hsa-mir-3185, hsa-mir-6820, hsa-mir-6729, hsa-mir-6505, hsa-mir-1302-11, hsa-mir-1539, hsa-mir-4444-2, hsa-mir-548al, hsa-mir-7855, hsa-mir-301a, hsa-mir-200a, hsa-mir-153-1, hsa-mir-6854, hsa-mir-6770-1, hsa-mir-1909, hsa-mir-4320, hsa-mir-1307, hsa-mir-1292, hsa-mir-3649, hsa-mir-34a, hsa-mir-151a, hsa-mir-6796, hsa-mir-6850, hsa-mir-10397,
hsa-mir-6513, hsa-mir-181d, hsa-mir-492, hsa-mir-613, hsa-mir-4448, hsa-mir-3199-2, hsa-mir-4425, hsa-mir-8063, hsa-mir-12120, hsa-mir-7106, hsa-mir-4741, hsa-mir-548o-2, hsa-mir-107, hsa-mir-335, hsa-mir-6785, hsa-mir-5191, hsa-mir-5581, hsa-mir-429, hsa-mir-574, hsa-mir-6124, hsa-mir-27b, hsa-mir-3614, hsa-mir-648, hsa-mir-6754, hsa-mir-1537,
hsa-mir-1825, hsa-mir-6731, hsa-mir-3146, hsa-mir-8485, hsa-mir-1271, hsa-mir-761, hsa-mir-598, hsa-mir-6859-3, hsa-mir-1296, hsa-mir-558, hsa-mir-411, hsa-mir-6847, hsa-mir-3143, hsa-mir-4263, hsa-mir-6759, hsa-mir-8072, hsa-mir-939, hsa-mir-6844, hsa-mir-6806, hsa-mir-4514, hsa-mir-6823, hsa-mir-7112, hsa-mir-376a-2, hsa-mir-4705, hsa-mir-5006,
hsa-mir-4530, hsa-mir-548ac, hsa-mir-5694, hsa-mir-1302-5, hsa-mir-370, hsa-mir-6860, hsa-let-7g, hsa-mir-1276, hsa-mir-3620, hsa-mir-9-3, hsa-mir-4795, hsa-mir-12119, hsa-mir-3682, hsa-mir-154, hsa-mir-5090, hsa-mir-668, hsa-mir-29b-2, hsa-mir-4748, hsa-mir-495, hsa-mir-4512, hsa-mir-6075, hsa-mir-6751, hsa-mir-1976, hsa-mir-6789, hsa-mir-656,
hsa-mir-6780a, hsa-mir-4784, hsa-mir-3680-1, hsa-mir-3610, hsa-mir-6783, hsa-mir-5708, hsa-mir-103a-2, hsa-mir-339, hsa-mir-6797, hsa-mir-3622b, hsa-mir-5584, hsa-mir-410, hsa-mir-2909, hsa-mir-4506, hsa-mir-4522, hsa-mir-4749, hsa-mir-6801, hsa-mir-4761, hsa-mir-6889, hsa-mir-1258, hsa-mir-6851, hsa-mir-941-1, hsa-mir-26b, hsa-mir-4492, hsa-mir-10523,
hsa-mir-4716, hsa-mir-6781, hsa-mir-4651, hsa-mir-1301, hsa-mir-7113, hsa-mir-4436b-1, hsa-mir-3150a, hsa-mir-1289-1, hsa-mir-3127, hsa-mir-665, hsa-mir-4444-1, hsa-mir-630, hsa-mir-127, hsa-mir-6876, hsa-mir-17, hsa-mir-5585, hsa-mir-6125, hsa-mir-6848, hsa-mir-3613, hsa-mir-7705, hsa-mir-760, hsa-mir-6831, hsa-mir-639, hsa-mir-6746, hsa-mir-380,
hsa-mir-7845, hsa-mir-4639, hsa-mir-664b, hsa-mir-548f-1, hsa-mir-769, hsa-mir-6834, hsa-mir-6784, hsa-mir-132, hsa-mir-744, hsa-mir-564, hsa-mir-4773-1, hsa-mir-4667, hsa-mir-1290, hsa-mir-942, hsa-mir-580, hsa-mir-4524a, hsa-mir-378d-2, hsa-mir-3180-1, hsa-mir-4707, hsa-mir-375, hsa-mir-148b, hsa-mir-6884, hsa-mir-300, hsa-mir-636, hsa-mir-191,
hsa-mir-7851, hsa-mir-4655, hsa-mir-4517, hsa-mir-647, hsa-mir-543, hsa-mir-93, hsa-mir-12122, hsa-mir-1289-2, hsa-mir-6882, hsa-mir-5697, hsa-mir-6800, hsa-mir-5707, hsa-mir-766, hsa-mir-5787, hsa-mir-1303, hsa-mir-4687, hsa-mir-6515, hsa-mir-664a, hsa-mir-4434, hsa-mir-181a-2, hsa-mir-4721, hsa-mir-6855, hsa-mir-7108, hsa-mir-6864, hsa-mir-2278,
hsa-mir-548j, hsa-mir-1255b-2, hsa-mir-5194, hsa-mir-4765, hsa-mir-10392, hsa-mir-7111, hsa-mir-4742, hsa-mir-670, hsa-mir-6745, hsa-mir-4745, hsa-mir-4665, hsa-mir-6727, hsa-mir-877, hsa-mir-6766, hsa-mir-569, hsa-mir-5187, hsa-mir-4265, hsa-mir-376b, hsa-mir-30b, hsa-mir-3192, hsa-mir-412, hsa-mir-4525, hsa-mir-6733, hsa-mir-30c-1, hsa-mir-637,
hsa-mir-10396a, hsa-mir-4648, hsa-mir-4644, hsa-mir-4732, hsa-mir-1185-1, hsa-mir-640, hsa-mir-4781, hsa-mir-596, hsa-mir-6825, hsa-mir-6890, hsa-mir-425, hsa-mir-10400, hsa-mir-9851, hsa-mir-153-2, hsa-mir-548v, hsa-mir-4488, hsa-mir-19b-1, hsa-mir-612, hsa-mir-1234, hsa-mir-1306, hsa-mir-583, hsa-mir-376a-1, hsa-mir-6835, hsa-mir-5692b, hsa-mir-4692,
hsa-mir-4440, hsa-mir-5696, hsa-mir-210, hsa-mir-6878, hsa-mir-1236, hsa-mir-3158-1, hsa-mir-320a, hsa-mir-4427, hsa-mir-6773, hsa-mir-586, hsa-mir-770, hsa-mir-7-1, hsa-mir-200b, hsa-mir-5009, hsa-mir-6885, hsa-mir-1915, hsa-mir-7155, hsa-mir-4782, hsa-mir-5687, hsa-mir-3936, hsa-mir-4633, hsa-mir-6873, hsa-mir-3145, hsa-mir-6809, hsa-mir-3137,
hsa-mir-6892, hsa-mir-6833, hsa-mir-620, hsa-mir-1284, hsa-mir-5688, hsa-mir-554, hsa-mir-4709, hsa-mir-3179-1, hsa-mir-3188, hsa-mir-4714, hsa-mir-6877, hsa-mir-548at, hsa-mir-6846, hsa-mir-1914, hsa-mir-595, hsa-mir-3191, hsa-mir-4523, hsa-mir-6886, hsa-mir-6506, hsa-mir-6747, hsa-mir-658, hsa-mir-4653, hsa-mir-1287, hsa-mir-4663, hsa-mir-194-1,
hsa-mir-4258, hsa-mir-4771-2, hsa-mir-6838, hsa-mir-4503, hsa-mir-7150, hsa-mir-3134, hsa-mir-6748, hsa-mir-3917, hsa-mir-3117, hsa-mir-6763, hsa-mir-3157, hsa-mir-638, hsa-mir-559, hsa-mir-30c-2, hsa-mir-4774, hsa-mir-4680, hsa-mir-937, hsa-mir-1343, hsa-mir-4674, hsa-mir-548d-1, hsa-mir-6779, hsa-mir-548l, hsa-mir-5089, hsa-mir-591, hsa-mir-4738,
hsa-mir-4730, hsa-mir-6777, hsa-mir-6832, hsa-mir-1302-10, hsa-mir-4534, hsa-mir-3153, hsa-mir-6865, hsa-mir-3618, hsa-mir-4777, hsa-mir-7706, hsa-mir-521-1, hsa-mir-4734, hsa-mir-3190, hsa-mir-6079, hsa-mir-762, hsa-mir-3180-3, hsa-mir-6869, hsa-mir-28, hsa-mir-671, hsa-mir-3667, hsa-mir-7109, hsa-mir-6509, hsa-mir-568, hsa-mir-4519, hsa-mir-1207,
hsa-mir-581, hsa-mir-548ao, hsa-mir-215, hsa-mir-663a, hsa-mir-4326, hsa-mir-1291, hsa-mir-4802, hsa-mir-33a, hsa-mir-3132, hsa-mir-6828, hsa-mir-4295, hsa-mir-5188, hsa-mir-4712, hsa-mir-4496, hsa-mir-590, hsa-mir-96, hsa-mir-943, hsa-mir-935, hsa-mir-4691, hsa-mir-6728, hsa-mir-4731, hsa-mir-4661, hsa-mir-3064, hsa-mir-4779, hsa-mir-3652,
hsa-mir-6893, hsa-mir-4720, hsa-mir-491, hsa-mir-6849, hsa-mir-4423, hsa-mir-3659, hsa-mir-4521, hsa-mir-3174, hsa-mir-4499, hsa-mir-4442, hsa-mir-555, hsa-mir-145, hsa-mir-6842, hsa-mir-92b, hsa-mir-19a, hsa-mir-12127, hsa-mir-9898, hsa-mir-6775, hsa-mir-548f-3, hsa-mir-6511a-1, hsa-mir-6817, hsa-mir-6866, hsa-mir-3124, hsa-mir-3928, hsa-mir-3148,
hsa-mir-5093, hsa-mir-377, hsa-mir-101-2, hsa-mir-6837, hsa-mir-4441, hsa-mir-5004, hsa-mir-1293, hsa-mir-3163, hsa-mir-1268b, hsa-mir-4485, hsa-mir-6767, hsa-mir-373, hsa-mir-21, hsa-mir-128-1, hsa-mir-144, hsa-mir-1204, hsa-mir-625, hsa-mir-3180-5, hsa-mir-3913-1, hsa-mir-23a, hsa-mir-4504, hsa-mir-8064, hsa-mir-432, hsa-mir-4695, hsa-mir-3940,
hsa-mir-2277, hsa-mir-6805, hsa-mir-6804, hsa-mir-324, hsa-mir-3176, hsa-mir-26a-1, hsa-mir-4728, hsa-mir-6791, hsa-mir-382, hsa-mir-1281, hsa-mir-185, hsa-mir-1253, hsa-mir-641, hsa-mir-3183, hsa-mir-562, hsa-mir-589, hsa-mir-4660, hsa-mir-134, hsa-mir-7974, hsa-mir-10398, hsa-mir-323a, hsa-mir-7973-2, hsa-mir-7114, hsa-mir-7854, hsa-mir-11401,
hsa-mir-4735, hsa-mir-3177, hsa-mir-6776, hsa-mir-539, hsa-mir-3611, hsa-mir-3178, hsa-mir-1250, hsa-mir-496, hsa-mir-4755, hsa-mir-4751, hsa-mir-6514, hsa-mir-1181, hsa-mir-592, hsa-mir-369, hsa-mir-10394, hsa-mir-4646, hsa-mir-3916, hsa-mir-4435-2, hsa-mir-1226, hsa-mir-623, hsa-mir-302a, hsa-mir-2116, hsa-mir-6743, hsa-mir-1255a, hsa-mir-451a,
hsa-mir-3926-1, hsa-mir-6856, hsa-mir-1233-2, hsa-mir-1184-1, hsa-mir-548an, hsa-mir-9-1, hsa-mir-6853, hsa-mir-6512, hsa-mir-885, hsa-mir-1199, hsa-mir-3116-1, hsa-mir-941-2, hsa-mir-3133, hsa-mir-487b, hsa-mir-1200, hsa-mir-3155a, hsa-mir-3677, hsa-mir-22, hsa-mir-340, hsa-mir-4753, hsa-mir-6787, hsa-mir-8066, hsa-mir-454, hsa-mir-5001, hsa-mir-365a,
hsa-mir-922, hsa-mir-6780b, hsa-mir-3184, hsa-mir-299, hsa-mir-147b, hsa-mir-4515, hsa-mir-1244-1, hsa-mir-3941, hsa-mir-3115, hsa-mir-8086, hsa-mir-657, hsa-mir-12132, hsa-mir-3909, hsa-let-7f-1, hsa-mir-26a-2, hsa-mir-422a, hsa-mir-6737, hsa-mir-3122, hsa-mir-4267, hsa-mir-3128, hsa-mir-661, hsa-mir-485, hsa-mir-544b, hsa-mir-588, hsa-mir-624,
hsa-mir-6755, hsa-mir-5695, hsa-mir-6070, hsa-mir-4424, hsa-mir-3688-2, hsa-mir-6084, hsa-mir-6756, hsa-mir-4457, hsa-mir-6132, hsa-mir-494, hsa-mir-553, hsa-mir-4498, hsa-mir-6794, hsa-mir-6736, hsa-mir-195, hsa-mir-6516, hsa-mir-5189, hsa-mir-3939, hsa-mir-4706, hsa-mir-6081, hsa-mir-183, hsa-mir-4508, hsa-mir-3913-2, hsa-mir-3691, hsa-mir-5192,
hsa-mir-3978, hsa-mir-1243, hsa-mir-181b-2, hsa-mir-4467, hsa-mir-3136, hsa-mir-1288, hsa-mir-1231, hsa-mir-4673, hsa-mir-5092, hsa-mir-635, hsa-mir-548e, hsa-mir-550a-2, hsa-mir-548p, hsa-mir-3181, hsa-mir-6802, hsa-mir-431, hsa-mir-4438, hsa-mir-23b, hsa-mir-6068, hsa-mir-941-5, hsa-mir-4449, hsa-mir-493, hsa-mir-4744, hsa-mir-3162, hsa-mir-550a-1,
hsa-mir-24-1, hsa-mir-6891, hsa-mir-1225, hsa-mir-6888, hsa-mir-3202-1, hsa-mir-6762, hsa-mir-146b, hsa-mir-1302-2, hsa-mir-1233-1, hsa-mir-6803, hsa-mir-30a, hsa-mir-6073, hsa-mir-148a, hsa-mir-3942, hsa-mir-933, hsa-mir-1908, hsa-mir-3648-2, hsa-mir-6734, hsa-mir-643, hsa-mir-4793, hsa-mir-3175, hsa-mir-4511, hsa-mir-5703, hsa-mir-3692, hsa-mir-376c,
hsa-mir-4726, hsa-mir-3179-4, hsa-mir-6508, hsa-mir-4796, hsa-mir-4786, hsa-mir-5088, hsa-mir-2861, hsa-mir-548aa-2, hsa-mir-576, hsa-mir-92a-1, hsa-mir-3910-2, hsa-mir-6798, hsa-mir-548aw, hsa-mir-323b, hsa-mir-6501, hsa-mir-4685, hsa-mir-3180-4, hsa-mir-4754, hsa-mir-1193, hsa-mir-3609, hsa-mir-6752, hsa-mir-433, hsa-mir-548s, hsa-mir-4518, hsa-mir-15b,
hsa-mir-12118, hsa-mir-548a-3, hsa-mir-30d, hsa-mir-6772, hsa-mir-504, hsa-mir-4306, hsa-mir-1267, hsa-mir-497, hsa-mir-6870, hsa-mir-6859-1, hsa-mir-571, hsa-mir-378a, hsa-mir-6852, hsa-mir-4520-2, hsa-mir-4292, hsa-mir-597, hsa-mir-3150b, hsa-mir-98, hsa-mir-593, hsa-mir-1180, hsa-mir-3198-1, hsa-mir-381, hsa-mir-8089, hsa-mir-6857, hsa-mir-4681,
hsa-mir-1538, hsa-mir-6790, hsa-mir-2467, hsa-mir-449c, hsa-mir-5690, hsa-mir-3171, hsa-mir-548bb, hsa-mir-4733, hsa-mir-1228, hsa-mir-4757, hsa-mir-6765, hsa-mir-6744, hsa-mir-6824, hsa-mir-6872, hsa-mir-659, hsa-mir-6793
